Pathway: BIOCARTA_CTLA4_PATHWAY
Species: Homo sapiens
Database: MSigDB C2, Enrichment Map gene sets

Genes (17):
CD3D, CD3E, CD3G, CD80, CTLA4, GRB2, HLA-DRB1, HLA-DRB3, HLA-DRB4, HLA-DRB5, ICOS, IL2, ITK, LCK, PIK3CA, PIK3R1, PTPN11
